Organism: Homo sapiens
Source: Enrichr library PFOCR Pathways 2023
Set type: genes read from a pathway figure of a published paper
Resource: https://pfocr.wikipathways.org/

Genes (10):
- CLOCK (clock circadian regulator)
- EBP (EBP cholestenol delta-isomerase)
- GPS2 (G protein pathway suppressor 2)
- HDAC3 (histone deacetylase 3)
- NCOA2 (nuclear receptor coactivator 2)
- PROX1 (prospero homeobox 1)
- TBL1X (transducin beta like 1 X-linked)
- TBL1XR1 (TBL1X/Y related 1)
- TF (transferrin)
- TRF

Set: PMC6347506 F2
Study: PMC6347506
